# GERANIOL

Organism: Homo sapiens
Source: Probes & Drugs

Targets (6):
- CYP3A4 (cytochrome P450 family 3 subfamily A member 4): biochemical pActivity 4.8
- MEN1 (menin 1): biochemical pActivity 5.4
- TRPM8 (transient receptor potential cation channel subfamily M member 8): activator, partial agonist
- ALOX15 (arachidonate 15-lipoxygenase): biochemical pActivity 5.1
- KMT2A (lysine methyltransferase 2A): biochemical pActivity 5.4
- ACHE (acetylcholinesterase (Yt blood group)): biochemical pActivity 4.0
